# PMC4384327-12859 2014 432 MOESM6 ESM.pdf-35-CDK16 CDK16

Organism: Homo sapiens
Source: Enrichr library Rummagene kinases
Set type: gene sets mined from supplementary tables of open-access papers
Resource: https://rummagene.com/

Genes (57):
- BECN1 (beclin 1)
- USP19 (ubiquitin specific peptidase 19)
- SYCP1 (synaptonemal complex protein 1)
- UFD1 (ubiquitin recognition factor in ER associated degradation 1)
- VPS13A (vacuolar protein sorting 13 homolog A)
- TUBB2A (tubulin beta 2A class IIa)
- VRK3 (VRK serine/threonine kinase 3)
- SENP3 (SUMO specific peptidase 3)
- CALR (calreticulin)
- CCL28 (C-C motif chemokine ligand 28)
- XRCC4 (X-ray repair cross complementing 4)
- UBE2H (ubiquitin conjugating enzyme E2 H)
- TTR (transthyretin)
- IFT54 (intraflagellar transport 54)
- BAG6 (BAG cochaperone 6)
- SMU1 (SMU1 DNA replication regulator and spliceosomal factor)
- YEATS4 (YEATS domain containing 4)
- UNG (uracil DNA glycosylase)
- TPP2 (tripeptidyl peptidase 2)
- STAT6 (signal transducer and activator of transcription 6)
- UBE2W (ubiquitin conjugating enzyme E2 W)
- TCERG1 (transcription elongation regulator 1)
- TAC1 (tachykinin precursor 1)
- ATXN3 (ataxin 3)
- TFAP2C (transcription factor AP-2 gamma)
- TNC (tenascin C)
- SIMC1 (SUMO interacting motifs containing 1)
- THAP11 (THAP domain containing 11)
- ADRA2A (adrenoceptor alpha 2A)
- CDC25B (cell division cycle 25B)
- YWHAH (tyrosine 3-monooxygenase/tryptophan 5-monooxygenase activation protein eta)
- SKI (SKI proto-oncogene)
- ZNF746 (zinc finger protein 746)
- AP2A1 (adaptor related protein complex 2 subunit alpha 1)
- BCL3 (BCL3 transcription coactivator)
- ADORA1 (adenosine A1 receptor)
- BAG1 (BAG cochaperone 1)
- APAF1 (apoptotic peptidase activating factor 1)
- VPS37A (VPS37A subunit of ESCRT-I)
- CANX (calnexin)
- BCR (BCR activator of RhoGEF and GTPase)
- ATAD2 (ATPase family AAA domain containing 2)
- AKR1B1 (aldo-keto reductase family 1 member B)
- TADA2A (transcriptional adaptor 2A)
- SKIL (SKI like proto-oncogene)
- TRIP13 (thyroid hormone receptor interactor 13)
- ARID4A (AT-rich interaction domain 4A)
- SMURF2 (SMAD specific E3 ubiquitin protein ligase 2)
- XBP1 (X-box binding protein 1)
- TSGA10 (testis specific 10)
- TPD52L1 (TPD52 like 1)
- NHERF2 (NHERF family PDZ scaffold protein 2)
- WNK1 (WNK lysine deficient protein kinase 1)
- TIAM1 (TIAM Rac1 associated GEF 1)
- TRIM37 (tripartite motif containing 37)
- BID (BH3 interacting domain death agonist)
- WWTR1 (WW domain containing transcription regulator 1)

Study: PMC4384327
